Relations of Homo sapiens GLMN in curated interaction databases, through Pathway Commons

GLMN interacts with ACTR1A (BioGRID) [PMID 34079125]; AMBRA1 (BioGRID) [PMID 37689310]; AMIGO1 (BioGRID) [PMID 33961781]; ANAPC2 (BioGRID) [PMID 34079125]; ANKLE2 (IntAct/BioGRID) [PMID 28514442, 33961781]; APLNR (IntAct/BioGRID) [PMID 28514442]; APPBP2 (IntAct/BioGRID) [PMID 28514442, 33961781]; ARIH1 (BioGRID) [PMID 35831314]; ARRDC1 (IntAct/BioGRID) [PMID 26186194, 28514442, 33961781]; AVPR2 (BioGRID) [PMID 33961781]; B3GNT8 (BioGRID) [PMID 33961781]; BIRC2 (BioGRID) [PMID 29191979]; BIRC3 (BioGRID) [PMID 29191979]; BTBD1 (IntAct/BioGRID) [PMID 28514442, 33961781]; BTBD9 (IntAct/BioGRID) [PMID 28514442, 33961781]; BTN2A3P (BioGRID) [PMID 33961781]; C3AR1 (IntAct/BioGRID) [PMID 28514442]; C5AR2 (IntAct/BioGRID) [PMID 28514442]; C9orf78 (BioGRID) [PMID 35241646]; CAND1 (BioGRID) [PMID 35831314]; CCNF (BioGRID) [PMID 36114006]; CD70 (IntAct/BioGRID) [PMID 28514442, 33961781]; CDC37 (IntAct/BioGRID) [PMID 25036637]; CDC37L1 (IntAct/BioGRID) [PMID 25036637]; CDKN1B (BioGRID) [PMID 35831314].
GLMN interacts with CEBPB (BioGRID) [PMID 35831314]; CFTR (IntAct) [PMID 36012204]; CLEC16A (BioGRID) [PMID 36538041]; CMTR1 (BioGRID) [PMID 35831314]; COMMD1 (BioGRID) [PMID 35831314]; CORO1B (BioGRID) [PMID 35831314]; CRBN (IntAct/BioGRID) [PMID 28514442]; CUL1 (IntAct/BioGRID) [PMID 22405651, 22748924, 28514442, 33961781, 35831314]; CUL2 (IntAct/BioGRID) [PMID 22405651, 28514442, 33961781, 35831314]; CUL3 (BioGRID) [PMID 22405651, 34878901, 35563538, 35831314]; CUL4A (IntAct/BioGRID) [PMID 22405651, 28514442, 33961781, 35831314, 36688959]; CUL4B (IntAct/BioGRID) [PMID 28514442, 31973889, 33961781]; CUL7 (IntAct/BioGRID) [PMID 12904573, 28514442, 31343991, 33961781]; CUL9 (IntAct/BioGRID) [PMID 28514442, 31343991, 33961781]; CYB5B (BioGRID) [PMID 33961781]; DCAF11 (BioGRID) [PMID 37689310]; DCAF16 (BioGRID) [PMID 33961781]; DCAF4 (IntAct/BioGRID) [PMID 28514442, 33961781, 37689310]; DCAF6 (BioGRID) [PMID 37689310]; DDB1 (BioGRID) [PMID 35831314]; DET1 (BioGRID) [PMID 37689310]; DHX57 (IntAct/BioGRID) [PMID 28514442]; DIRAS3 (BioGRID) [PMID 34079125]; DTL (IntAct/BioGRID) [PMID 28514442, 33961781]; DYNC1I2 (BioGRID) [PMID 28718761].
GLMN interacts with DYNC1LI1 (BioGRID) [PMID 33961781, 35831314]; DYNC1LI2 (BioGRID) [PMID 33961781]; EFNA4 (BioGRID) [PMID 33961781]; EFS (IntAct/BioGRID) [PMID 32296183]; EGLN3 (BioGRID) [PMID 26972000]; EIF4B (BioGRID) [PMID 35831314]; ELOB (BioGRID) [PMID 35831314]; ENPP6 (IntAct/BioGRID) [PMID 26186194, 28514442, 33961781]; EVC2 (IntAct/BioGRID) [PMID 26638075]; FAM120C (BioGRID) [PMID 29395067]; FBXW5 (BioGRID) [PMID 37689310]; FBXW7 (BioGRID) [PMID 22405651]; FEM1B (IntAct/BioGRID) [PMID 28514442, 33961781]; FEM1C (IntAct/BioGRID) [PMID 28514442, 33961781]; FGFR3 (IntAct/BioGRID) [PMID 35384245]; FKBP1A (BioGRID/HPRD) [PMID 8955134, 11164950, 31490997]; FKBP4 (IntAct/BioGRID/HPRD) [PMID 8955134, 10051602, 11164950, 12604780, 25036637, 31490997 and 2 more]; FKBP5 (IntAct/BioGRID) [PMID 25036637, 31490997, 33961781, 35271311]; FSCN3 (IntAct/BioGRID) [PMID 28514442, 33961781]; FXYD3 (BioGRID) [PMID 33961781]; FXYD6 (BioGRID) [PMID 33961781]; FZD10 (IntAct/BioGRID) [PMID 28514442]; GAN (BioGRID) [PMID 35831314]; GCGR (BioGRID) [PMID 33961781]; GFOD1 (BioGRID) [PMID 33961781].
GLMN interacts with GNB2 (BioGRID) [PMID 37689310]; GPR17 (BioGRID) [PMID 33961781]; GRIPAP1 (BioGRID) [PMID 35831314]; GYPA (BioGRID) [PMID 33961781]; HCFC2 (BioGRID) [PMID 33961781]; HCST (BioGRID) [PMID 33961781]; HDLBP (BioGRID) [PMID 26344197]; HNF4A (BIND) [PMID 14988562]; HSPA4L (BioGRID) [PMID 35831314]; HSPB1 (IntAct/BioGRID) [PMID 25277244]; HTR2C (IntAct/BioGRID) [PMID 28514442, 33961781]; IL27RA (IntAct/BioGRID) [PMID 28514442]; IMPDH2 (BioGRID) [PMID 26344197]; IRF3 (IntAct/BioGRID) [PMID 28514442, 33961781]; KCTD10 (IntAct/BioGRID) [PMID 28514442, 33961781]; KCTD6 (IntAct/BioGRID) [PMID 28514442, 33961781]; KDM1A (BioGRID) [PMID 34079125]; KIR2DL4 (BioGRID) [PMID 33961781]; KIR3DL2 (IntAct/BioGRID) [PMID 28514442, 33961781]; KLC2 (BioGRID) [PMID 35831314]; KLHDC10 (IntAct/BioGRID) [PMID 28514442, 33961781]; KLHDC2 (IntAct/BioGRID) [PMID 28514442, 33961781]; KLHDC3 (IntAct/BioGRID) [PMID 28514442, 33961781]; KLHL42 (IntAct/BioGRID) [PMID 28514442, 33961781]; KRT8 (BioGRID) [PMID 34079125].
GLMN interacts with LCK (BioGRID) [PMID 34079125]; LMAN1 (BioGRID) [PMID 34079125]; LMBR1L (BioGRID) [PMID 31073040]; LPAR6 (BioGRID) [PMID 26186194]; LRRK2 (IntAct) [PMID 31046837]; MET (BioGRID/HPRD) [PMID 11571281]; MFN2 (BioGRID) [PMID 32877691]; MFNG (BioGRID) [PMID 33961781]; MGST3 (IntAct/BioGRID) [PMID 28514442, 33961781]; MILR1 (IntAct/BioGRID) [PMID 28514442]; MKS1 (IntAct/BioGRID) [PMID 26638075]; NEGR1 (BioGRID) [PMID 33961781]; NRG1 (IntAct/BioGRID) [PMID 26186194, 28514442]; NSFL1C (IntAct/HPRD) [PMID 16169070]; NT5E (IntAct/BioGRID) [PMID 26186194, 28514442, 33961781]; OGT (BioGRID) [PMID 32994395]; P2RY10 (BioGRID) [PMID 33961781]; PACC1 (IntAct/BioGRID) [PMID 28514442, 33961781]; PARN (BioGRID) [PMID 35831314]; PEX5 (IntAct/BioGRID) [PMID 32296183]; PHLPP1 (IntAct/BioGRID) [PMID 27880917]; PIP4P1 (IntAct/BioGRID) [PMID 26186194, 28514442]; PLEKHA4 (BioGRID) [PMID 31091453]; POC1B (BioGRID) [PMID 37689310]; PPDPF (BioGRID) [PMID 34975328].
GLMN interacts with PRDM16 (BioGRID) [PMID 32296183]; PRPF8 (BioGRID) [PMID 34079125]; PSAP (BioGRID) [PMID 35831314]; PTGES3 (BioGRID) [PMID 33961781]; PTGIR (IntAct/BioGRID) [PMID 28514442, 33961781]; RBX1 (IntAct/BioGRID) [PMID 22405651, 22748924, 30349055, 32296183, 33961781, 35831314]; RNF213 (BioGRID) [PMID 35831314]; RNF7 (BioGRID) [PMID 22405651]; RP2 (IntAct/BioGRID) [PMID 26186194, 28514442, 33961781]; RUSF1 (IntAct/BioGRID) [PMID 28514442, 33961781]; SAV1 (IntAct/BioGRID) [PMID 24255178]; SCARB2 (IntAct/BioGRID) [PMID 28514442]; SKP1 (BioGRID) [PMID 22405651, 35831314]; SLC35G1 (BioGRID) [PMID 33961781]; SMAD4 (BioGRID) [PMID 31932471]; SNAI1 (IntAct/BioGRID) [PMID 32296183]; SPPL2B (BioGRID) [PMID 33961781]; ST6GAL1 (IntAct/BioGRID) [PMID 28514442, 33961781]; STAU1 (BioGRID) [PMID 30948266]; STIL (IntAct/BioGRID) [PMID 26638075]; STING1 (IntAct/BioGRID) [PMID 21903422]; SYMPK (BioGRID) [PMID 29395067]; TAX1BP1 (BioGRID) [PMID 33545068]; TBXA2R (BioGRID) [PMID 33961781]; TGFA (BioGRID) [PMID 33961781].
GLMN interacts with TIPARP (BioGRID) [PMID 35439318]; TMEM126A (BioGRID) [PMID 33961781]; TMEM143 (IntAct/BioGRID) [PMID 28514442, 33961781]; TMEM164 (BioGRID) [PMID 33961781]; TMEM213 (IntAct/BioGRID) [PMID 28514442, 33961781]; TMEM88 (BioGRID) [PMID 33961781]; TNFRSF13C (BioGRID) [PMID 33961781]; TNIP1 (BioGRID) [PMID 33961781]; TRIM28 (BioGRID) [PMID 35831314]; TRIM67 (BioGRID) [PMID 36215168]; TRPC4AP (BioGRID) [PMID 37689310]; UNC93B1 (IntAct/BioGRID) [PMID 30833792]; VASN (IntAct/BioGRID) [PMID 28514442]; VIPR1 (IntAct/BioGRID) [PMID 28514442]; VIPR2 (IntAct/BioGRID) [PMID 28514442]; VSIG1 (IntAct/BioGRID) [PMID 28514442]; WDTC1 (BioGRID) [PMID 37689310]; WSB2 (BioGRID) [PMID 37689310]; ZDHHC11 (IntAct/BioGRID) [PMID 28514442]; ZSWIM6 (IntAct/BioGRID) [PMID 28514442, 33961781].
GLMN is in a complex with FBXW8 (CORUM) [PMID 12904573]; RBX1 (CORUM) [PMID 12904573]; SKP1 (CORUM) [PMID 12904573].